Cell line expression cluster 35: RS4;11 - Unknown function
Homo sapiens, Human Protein Atlas

Genes (154):
AC004556.3, ACRV1, ADAMTS10, ADCK5, ADM5, AGRP, ANXA2R, ARMC5, ARPP21, ASB10, ATRNL1, BCL11A, BRICD5, BTBD6, C12orf57, C2orf92, CAPSL, CARHSP1, CCDC12, CCDC167, CCDC88B, CD72, CEACAM21, CENPM, CERS5,
CLDND2, CLEC11A, CNPY3, COX8C, CPXM1, CTNNBL1, CTRL, CYBA, CYBC1, DAD1, DIPK1B, DIPK1C, DNAAF1, DNAJC4, DTYMK, EIF3CL, EIF4EBP3, ENSG00000142539, ENSG00000259132, ENSG00000268083, ENSG00000289809, EVA1B, FAIM, FAM186A, FAM229A,
FERMT3, FUOM, GALK1, GALT, GAMT, GMFG, GPSM1, GSDMD, H2BK1, H2BW2, H4C11, HENMT1, HINT2, HMHB1, HSPB1, HTRA3, IFITM2, IGHV3-20, IGLL1, ILKAP, INKA1, ITGB1BP2, ITPKA, KBTBD13, KPTN,
LCN10, LCN6, LGR6, LILRA2, LSM7, LTK, LUC7L, MAD2L2, MGMT, MICAL1, MMAB, MND1, MRPS11, MSH5, MTG1, MYH13, MZT2A, MZT2B, NFU1, NPIPA1, NRM, NSMCE1, NTHL1, P2RX1, PAXX,
PHYHD1, PIDD1, PINLYP, PLA2G4B, PLEKHO1, PPP2R5C, PRL, PROCA1, PRR22, PSMB10, PTPRCAP, R3HCC1L, RAB4B, RANGRF, RIMBP3C, RNF229, RNPEPL1, RRP8, RTN4R, SAP25, SCAND1, SHKBP1, SIGIRR, SLC6A13, SNRNP70,
SNRPA, SPMAP1, SPMIP7, SRPK3, TEDC2, THAP3, TMEM221, TMIE, TP53I13, TRAF3IP2, TRAJ25, TRAJ29, TRAJ31, TRAJ50, TRDV2, TREX2, TTC39C, TTLL2, TUBA8, UCN, UROC1, VPREB1, WASHC1, YJEFN3, ZCCHC7,
ZFAND2B, ZNF428, ZNF692, ZNF771
